Compound: PD232702
Species: Homo sapiens
Database: Probes & Drugs

Targets (7):
- KMT2A (lysine methyltransferase 2A): biochemical pActivity 4.4
- LMNA (lamin A/C): biochemical pActivity 8.49
- M1AAP: biochemical pActivity 4.5
- MAPT (microtubule associated protein tau): biochemical pActivity 4.5
- MEN1 (menin 1): biochemical pActivity 4.4
- POLB (DNA polymerase beta): biochemical pActivity 4.45
- RECQL (RecQ like helicase): biochemical pActivity 4.4
